Organism: Homo sapiens
Source: ChEA3 tissue library, retina
Content: genes co-expressed with the factor in samples of this tissue

Co-expressed genes (300):
RPS14P8, RPS3AP4, DUS4L, CDC5L, IPO7P2, YWHAZP4, CSNK1A1L, ARPC3P2, RPL17P25, RP11-69M1.4, TUBB2BP1, ERCC8, RPL23AP52, NUP54, CEP57, RPSAP43, NUDCD1, CHCHD3P3, RP1-159M24.1, AC144530.1, NSMCE4A, CKS1BP7, TMSB4XP4, RP11-829H16.2, DUSP12,
RP11-6K23.1, RP11-118D22.3, ARL6IP6, RPL4P4, LSMEM2, LSM5, RPS3AP33, RAB1C, GTF3C3, MRPS31, RPS15AP5, CDK5P1, LRRC40, NOP56P1, TPRKB, RPL7P15, MAGOHB, MED30, GFM2, NPM1P37, ORC5, CTC-550B14.1, RP11-771F20.1, RP4-604A21.1, RLIG1,
NPM1P6, SEPTIN7P7, RP11-534I8.1, RPS15AP11, CTC-451P13.1, RHEBP2, RPSAP6, PCNAP3, RPL4P3, AC025750.5, PGAM1P6, UBE2NL, ATP5MC2P4, FAM149B1, RP11-421N8.1, TUBA4B, KRT8P15, NPM1P5, RPSAP11, RP11-692M12.5, RP11-69M1.3, RP11-277B15.1, AC007568.1, RP11-118H4.1, AC006445.7,
KRT18P1, HSPD1P8, SUMO2P7, RP11-302F12.2, RPL21P33, RPS15AP24, SETP21, RP11-344L21.1, CENPQ, LSM3P3, AC017079.4, RPS7P5, RPL31P61, SIAE, RPL5P12, RPL7P56, RP11-16L9.1, HSPA8P5, PRIMPOL, RP1-172N19.4, RP11-296P7.4, RP11-232L2.1, RP11-12N13.1, AC005522.6, RPL27AP5,
RPSAP1, RP11-615I16.1, RPL12P26, RP11-365O16.5, MYL6P2, PPIAP30, AC017083.2, RP11-203F10.6, CTD-2158P22.1, RPL5P15, RPL18AP16, RP11-274E7.2, RPL21P42, KRT18P21, HINT3, RP3-486I3.4, PHB1P18, AC096664.1, RP11-26H16.1, RPL12P15, TUBBP6, PHB1P20, RPL21P8, CACYBPP2, HSP90AA6P,
CTD-2651B20.2, KRT8P2, RPL7P37, TEX30, MTX2, AC010677.5, RP11-1029M24.1, MOB4, RPS26P28, RP1-182O16.1, FABP5P10, RPA3, RP11-234A1.1, EEF1A1P3, RP11-14K2.1, RPL7AP11, AC013429.5, NME2P1, RP11-405A12.1, RP11-79P5.10, RP1-228H13.2, SDCBPP2, CTA-85E5.6, CENPH, MTHFD2P7,
RPS7P11, NPM1P18, ACP1, MRPL13, RPL21P2, UBE2SP1, RP11-278L15.7, KRT18P39, ATP5PBP3, PGK1P2, RP3-393E18.1, RPL5P24, RPS26P15, EXOSC8, SRP72P1, TMEFF2, PPIAP21, PA2G4P2, PPP1R14BP2, EIF4EP5, RPL7P32, RPL13AP6, RPSAP69, HSPA8P8, RP11-214N16.2,
RPSAP39, RP1-140K8.2, GATC, HMGB1P1, KRT8P43, AC009120.8, RP11-152C15.1, RP11-549L6.2, SEC11B, KRT18P44, XXBAC-B562F10.12, HSPD1P7, RP11-546B8.5, RPS10P14, RP11-262D11.2, ARMC1, RBBP4P4, RPL23AP95, RP11-524O24.2, RP11-165H4.2, GAPDHP60, SNRPCP2, RP11-440K22.1, RPSAP49, RPSAP47,
ALDH8A1, RPS3AP26, RPL21P75, RPL21P28, RPL36AP48, RP11-478B9.3, RPL4P1, RPSAP74, NPM1P48, KRT18P32, RP11-307I14.2, RFC5, RP11-212P7.1, RPSAP17, CTD-2620I22.2, RPS3AP53, RPL5P23, RP11-832N8.1, ANKRD19P, RPL12P1, RP11-510I6.2, CDK7P1, RP11-307P22.1, CTC-512J14.5, KRT8P11,
RPS2P24, BTF3P4, SNRNP48, RPL21P71, RP11-106M7.4, NSL1, RPL5P22, GAPDHP44, MIX23P1, PDCD6IPP1, RP11-731J8.1, NPM1P27, RPL37AP1, TFB2M, RPL6P29, RP11-760D2.10, RPL5P17, RPL10P5, KRT18P38, ANXA2P1, DNAJC19P9, TUBAP2, RPL37P2, TPI1P3, SETP14,
CDC23, NDUFA5P11, RPL12P38, NOP58, ZNF75A, NUP107, CDC42P3, RP11-193E15.4, RPL29P12, PLRG1, PABPC3, RPL12P35, STIP1P3, RP1-89D4.1, EEF1A1P10, ATP5MGP3, RPL12P2, AC002519.6, HSPA8P16, KRT18P23, RP11-106J23.1, KRT18P11, RPSAP45, BTF3P11, RPS19P1,
RP11-51O6.1, RP11-533F5.2, RPL23AP43, RPS11P5, SMARCE1P4, RP11-254A17.1, RPSA2, MRPL3P1, RPP30, EEF1A1P5, RPSAP8, HNRNPCP2, KRT8P38, RP11-333A23.2, RPL7P19, RP11-574K11.31, KRT8P24, RPL21P7, KRT8P17, KRT8P41, RP11-244J10.1, RPS7P1, RPL7P47, WRN, RP11-342F17.2

Transcription factor: ZBED9 (SCAN domain containing 3)
